Disease: anogenital venereal wart
Species: Mus musculus
Database: Alliance of Genome Resources disease annotations
Description: A viral infectious disease that results in infection located in skin of vagina, cervix, uterus, anus, penis, scrotum, mouth, or throat, has material basis in human papillomaviruses (types 6 and 11), which are transmitted by direct contact with the skin during oral, genital, or anal sex with an infected partner. The infection has symptom anogenital warts.
Identifier: DOID:11168
Synonyms: anogenital human papilloma virus infectious disease; anogenital warts; condyloma acuminatum; Condylomata Acuminata; Genital Wart; Genital Warts
Parent terms: is a vaginal disease; is a penile disease; is a anus disease; is a skin papilloma; is a Viral Sexually Transmitted Diseases
Evidence codes: IEA electronic annotation

Associated genes (39):
- Ccl20 (C-C motif chemokine ligand 20): marker via orthology, IEA based on CCL20 (Hsa)
- Ctla4 (cytotoxic T-lymphocyte-associated protein 4): marker via orthology, IEA based on CTLA4 (Hsa)
- Foxp3 (forkhead box P3): marker via orthology, IEA based on FOXP3 (Hsa)
- Ifna1 (interferon alpha 1): marker via orthology, IEA based on IFNA6 (Hsa)
- Ifna11 (interferon alpha 11): marker via orthology, IEA based on IFNA6 (Hsa)
- Ifna12 (interferon alpha 12): marker via orthology, IEA based on IFNA6 (Hsa)
- Ifna13 (interferon alpha 13): marker via orthology, IEA based on IFNA6 (Hsa)
- Ifna14 (interferon alpha 14): marker via orthology, IEA based on IFNA6 (Hsa)
- Ifna15 (interferon alpha 15): marker via orthology, IEA based on IFNA6 (Hsa)
- Ifna16 (interferon alpha 16): marker via orthology, IEA based on IFNA6 (Hsa)
- Ifna2 (interferon alpha 2): marker via orthology, IEA based on IFNA6 (Hsa)
- Ifna4 (interferon alpha 4): marker via orthology, IEA based on IFNA6 (Hsa)
- Ifna5 (interferon alpha 5): marker via orthology, IEA based on IFNA6 (Hsa)
- Ifna6 (interferon alpha 6): marker via orthology, IEA based on IFNA6 (Hsa)
- Ifna7 (interferon alpha 7): marker via orthology, IEA based on IFNA6 (Hsa)
- Ifna9 (interferon alpha 9): marker via orthology, IEA based on IFNA6 (Hsa)
- Ifnab (interferon alpha B): marker via orthology, IEA based on IFNA6 (Hsa)
- Il10 (interleukin 10): marker via orthology, IEA based on IL10 (Hsa)
- Il12b (interleukin 12b): marker via orthology, IEA based on IL12B (Hsa)
- Il2 (interleukin 2): marker via orthology, IEA based on IL2 (Hsa)
- Il21 (interleukin 21): marker via orthology, IEA based on IL21 (Hsa)
- Il4 (interleukin 4): marker via orthology, IEA based on IL4 (Hsa)
- Il6 (interleukin 6): marker via orthology, IEA based on IL6 (Hsa)
- Klrk1 (killer cell lectin-like receptor subfamily K, member 1): marker via orthology, IEA based on KLRK1 (Hsa)
- Myd88 (myeloid differentiation primary response gene 88): marker via orthology, IEA based on MYD88 (Hsa)
- Ncr1 (natural cytotoxicity triggering receptor 1): marker via orthology, IEA based on NCR1 (Hsa)
- Pdcd1 (programmed cell death 1): marker via orthology, IEA based on PDCD1 (Hsa)
- Ptpn11 (protein tyrosine phosphatase, non-receptor type 11): marker via orthology, IEA based on PTPN11 (Hsa)
- Ptpn6 (protein tyrosine phosphatase, non-receptor type 6): marker via orthology, IEA based on PTPN6 (Hsa)
- Serpinf1 (serine (or cysteine) peptidase inhibitor, clade F, member 1): marker via orthology, IEA based on SERPINF1 (Hsa)
- Tgfb1 (transforming growth factor, beta 1): marker via orthology, IEA based on TGFB1 (Hsa)
- Tlr2 (toll-like receptor 2): marker via orthology, IEA based on TLR2 (Hsa)
- Tlr3 (toll-like receptor 3): marker via orthology, IEA based on TLR3 (Hsa)
- Tlr4 (toll-like receptor 4): marker via orthology, IEA based on TLR4 (Hsa)
- Tlr7 (toll-like receptor 7): marker via orthology, IEA based on TLR7 (Hsa)
- Tlr8 (toll-like receptor 8): marker via orthology, IEA based on TLR8 (Hsa)
- Tlr9 (toll-like receptor 9): marker via orthology, IEA based on TLR9 (Hsa)
- Tnf (tumor necrosis factor): marker via orthology, IEA based on TNF (Hsa)
- Tnfrsf18 (tumor necrosis factor receptor superfamily, member 18): marker via orthology, IEA based on TNFRSF18 (Hsa)
